Organism: Mus musculus
Source: Enrichr library MGI Mammalian Phenotype Level 4 2024
Set type: genes associated with a phenotype
Resource: http://www.informatics.jax.org/

Genes (10):
Nectin1, Sostdc1, Amelx, Ambn, Ostm1, Enam, Dlx5, Wnt10a, Rps6ka3, Ngfr

Gene set: Abnormal Molar Crown Morphology MP:0003932
